Disease: RENI syndrome
Species: Rattus norvegicus
Database: Alliance of Genome Resources disease annotations
Description: A familial nephrotic syndrome that has material basis in autosomal recessive inheritance of homozygous or compound heterozygous mutation in the sphingosine-1-phosphate lyase 1 (SGPL1) gene on chromosome 10q21.
Identifier: DOID:0080265
Synonyms: nephrotic syndrome 14; nephrotic syndrome type 14; NPHS14; sphingosine phosphate lyase insufficiency syndrome; SPLIS
Parent terms: is a autosomal recessive disease; is a familial nephrotic syndrome
Evidence codes: IEA electronic annotation

Associated genes (1):
- Sgpl1 (sphingosine-1-phosphate lyase 1): implicated via orthology, IEA based on SGPL1 (Hsa)
